Organism: Homo sapiens
Source: miEAA, NPInter mature

microRNAs (28):
- hsa-miR-1283
- hsa-miR-154-3p
- hsa-miR-181d-5p
- hsa-miR-196a-3p
- hsa-miR-20b-3p
- hsa-miR-218-1-3p
- hsa-miR-221-3p
- hsa-miR-224-3p
- hsa-miR-30b-3p
- hsa-miR-3128
- hsa-miR-3135a
- hsa-miR-3145-3p
- hsa-miR-323a-3p
- hsa-miR-33a-3p
- hsa-miR-33b-3p
- hsa-miR-374a-3p
- hsa-miR-374b-3p
- hsa-miR-409-5p
- hsa-miR-449b-3p
- hsa-miR-485-3p
- hsa-miR-487a-3p
- hsa-miR-522-3p
- hsa-miR-532-3p
- hsa-miR-543
- hsa-miR-583
- hsa-miR-665
- hsa-miR-920
- hsa-miR-924

microRNA set: YAF2
